Phenotype: Abnormal corpus callosum morphology
Species: Homo sapiens
Database: Human Phenotype Ontology gene annotations
Description: Abnormality of the corpus callosum.
Identifier: HP:0001273
Synonyms: Abnormal corpus callosum; Abnormality of the corpus callosum; Corpus callosum abnormality
Parent terms: is a Abnormal cerebral white matter morphology
Child terms with annotated genes: Pericallosal lipoma (4); Dysplastic corpus callosum (47); Thick corpus callosum (21); Thin corpus callosum (920); Probst bundles (1); Abnormal length of corpus callosum (12)
Further genes annotated only to more specific terms: 887

Genes with this phenotype in their diseases (111):
- KCNT1 (potassium sodium-activated channel subfamily T member 1): Epilepsy of infancy with migrating focal seizures (ORPHA:293181, occasional)
- SCN3A (sodium voltage-gated channel alpha subunit 3): Non-specific early-onset epileptic encephalopathy (ORPHA:442835, occasional)
- FGF12 (fibroblast growth factor 12): Non-specific early-onset epileptic encephalopathy (ORPHA:442835, occasional)
- CACNA2D1 (calcium voltage-gated channel auxiliary subunit alpha2delta 1): Non-specific early-onset epileptic encephalopathy (ORPHA:442835, occasional)
- FZR1 (fizzy and cell division cycle 20 related 1): Non-specific early-onset epileptic encephalopathy (ORPHA:442835, occasional)
- PLCB1 (phospholipase C beta 1): Epilepsy of infancy with migrating focal seizures (ORPHA:293181, occasional)
- AARS1 (alanyl-tRNA synthetase 1): Non-specific early-onset epileptic encephalopathy (ORPHA:442835, occasional)
- ABAT (4-aminobutyrate aminotransferase): Gamma-aminobutyric acid transaminase deficiency (ORPHA:2066, occasional)
- EP300 (EP300 lysine acetyltransferase): Rubinstein-Taybi syndrome due to EP300 haploinsufficiency (ORPHA:353284, occasional)
- SYNJ1 (synaptojanin 1): Non-specific early-onset epileptic encephalopathy (ORPHA:442835, occasional)
- GABBR2 (gamma-aminobutyric acid type B receptor subunit 2): Non-specific early-onset epileptic encephalopathy (ORPHA:442835, occasional)
- TRAK1 (trafficking kinesin protein 1): Non-specific early-onset epileptic encephalopathy (ORPHA:442835, occasional)
- CLTC (clathrin heavy chain): Non-specific early-onset epileptic encephalopathy (ORPHA:442835, occasional)
- SZT2 (SZT2 subunit of KICSTOR complex): Non-specific early-onset epileptic encephalopathy (ORPHA:442835, occasional)
- RNU12 (RNA, U12 small nuclear): Congenital cerebellar ataxia due to RNU12 mutation (ORPHA:512260)
- KMT2A (lysine methyltransferase 2A): Wiedemann-Steiner syndrome (ORPHA:319182, occasional)
- MTOR (mechanistic target of rapamycin kinase): Macrocephaly-intellectual disability-neurodevelopmental disorder-small thorax syndrome (ORPHA:457485, occasional)
- RBM10 (RNA binding motif protein 10): TARP syndrome (ORPHA:2886, occasional)
- ATP6V1A (ATPase H+ transporting V1 subunit A): Non-specific early-onset epileptic encephalopathy (ORPHA:442835, occasional)
- PPP2R5D (protein phosphatase 2 regulatory subunit B'delta): Houge-Janssens syndrome type 1 (ORPHA:457279, occasional)
- TUBA1A (tubulin alpha 1a): Tubulinopathy-associated dysgyria (ORPHA:467166, very frequent)
- DHDDS (dehydrodolichyl diphosphate synthase subunit): Non-specific early-onset epileptic encephalopathy (ORPHA:442835, occasional)
- KCNQ2 (potassium voltage-gated channel subfamily Q member 2): Epilepsy of infancy with migrating focal seizures (ORPHA:293181, occasional)
- ARID1A (AT-rich interaction domain 1A): intellectual disability, autosomal dominant 14 (OMIM:614607, 3/3)
- CELF2 (CUGBP Elav-like family member 2): Non-specific early-onset epileptic encephalopathy (ORPHA:442835, occasional)
- MDGA2 (MAM domain containing glycosylphosphatidylinositol anchor 2): Non-specific early-onset epileptic encephalopathy (ORPHA:442835, occasional)
- PTCH1 (patched 1): Septopreoptic holoprosencephaly (ORPHA:280195, frequent)
- KCNB1 (potassium voltage-gated channel subfamily B member 1): Non-specific early-onset epileptic encephalopathy (ORPHA:442835, occasional)
- FBXO28 (F-box protein 28): Non-specific early-onset epileptic encephalopathy (ORPHA:442835, occasional)
- KCNC2 (potassium voltage-gated channel subfamily C member 2): Non-specific early-onset epileptic encephalopathy (ORPHA:442835, occasional)
- KCNA2 (potassium voltage-gated channel subfamily A member 2): Non-specific early-onset epileptic encephalopathy (ORPHA:442835, occasional)
- DNM1 (dynamin 1): Non-specific early-onset epileptic encephalopathy (ORPHA:442835, occasional)
- CDON (cell adhesion associated, oncogene regulated): Septopreoptic holoprosencephaly (ORPHA:280195, frequent)
- SNAP29 (synaptosome associated protein 29): CEDNIK syndrome (ORPHA:66631, frequent); CEDNIK syndrome (OMIM:609528)
- PACS2 (phosphofurin acidic cluster sorting protein 2): Non-specific early-onset epileptic encephalopathy (ORPHA:442835, occasional)
- DEPDC5 (DEP domain containing 5, GATOR1 subcomplex subunit): Non-specific early-onset epileptic encephalopathy (ORPHA:442835, occasional)
- GAS1 (growth arrest specific 1): Septopreoptic holoprosencephaly (ORPHA:280195, frequent)
- SCN2A (sodium voltage-gated channel alpha subunit 2): Epilepsy of infancy with migrating focal seizures (ORPHA:293181, occasional)
- TUBB3 (tubulin beta 3 class III): Tubulinopathy-associated dysgyria (ORPHA:467166, very frequent)
- CDK19 (cyclin dependent kinase 19): Non-specific early-onset epileptic encephalopathy (ORPHA:442835, occasional)
- GFM2 (GTP dependent ribosome recycling factor mitochondrial GFM2): Combined oxidative phosphorylation defect type 39 (ORPHA:565624, frequent)
- SLC1A2 (solute carrier family 1 member 2): Non-specific early-onset epileptic encephalopathy (ORPHA:442835, occasional)
- DLL1 (delta like canonical Notch ligand 1): neurodevelopmental disorder with nonspecific brain abnormalities and with or without seizures (OMIM:618709, 6/15); Septopreoptic holoprosencephaly (ORPHA:280195, frequent)
- PARS2 (prolyl-tRNA synthetase 2, mitochondrial): Non-specific early-onset epileptic encephalopathy (ORPHA:442835, occasional)
- TGIF1 (TGFB induced factor homeobox 1): Septopreoptic holoprosencephaly (ORPHA:280195, frequent)
- DDX3X (DEAD-box helicase 3 X-linked): Toriello-Carey syndrome (ORPHA:3338, very frequent)
- MID1 (midline 1): Opitz GBBB syndrome (ORPHA:2745, frequent)
- SCO2 (synthesis of cytochrome C oxidase 2): cardioencephalomyopathy, fatal infantile, due to cytochrome c oxidase deficiency 1 (OMIM:604377, 1/1)
- DISP1 (dispatched RND transporter family member 1): Septopreoptic holoprosencephaly (ORPHA:280195, frequent)
- UFSP2 (UFM1 specific peptidase 2): Non-specific early-onset epileptic encephalopathy (ORPHA:442835, occasional)
- NUS1 (NUS1 dehydrodolichyl diphosphate synthase subunit): Non-specific early-onset epileptic encephalopathy (ORPHA:442835, occasional)
- TUBB2B (tubulin beta 2B class IIb): Tubulinopathy-associated dysgyria (ORPHA:467166, very frequent); Polymicrogyria due to TUBB2B mutation (ORPHA:300573, occasional)
- CACNA1A (calcium voltage-gated channel subunit alpha1 A): Non-specific early-onset epileptic encephalopathy (ORPHA:442835, occasional)
- SCN8A (sodium voltage-gated channel alpha subunit 8): Non-specific early-onset epileptic encephalopathy (ORPHA:442835, occasional)
- SIX3 (SIX homeobox 3): Septopreoptic holoprosencephaly (ORPHA:280195, frequent)
- AP3B2 (adaptor related protein complex 3 subunit beta 2): Non-specific early-onset epileptic encephalopathy (ORPHA:442835, occasional)
- FGF8 (fibroblast growth factor 8): Septopreoptic holoprosencephaly (ORPHA:280195, frequent)
- PLP1 (proteolipid protein 1): Pelizaeus-Merzbacher disease in female carriers (ORPHA:280229, occasional)
- GALC (galactosylceramidase): Adult Krabbe disease (ORPHA:206448, frequent)
- NODAL (nodal growth differentiation factor): Septopreoptic holoprosencephaly (ORPHA:280195, frequent)
- SLC13A5 (solute carrier family 13 member 5): Non-specific early-onset epileptic encephalopathy (ORPHA:442835, occasional)
- NECAP1 (NECAP endocytosis associated 1): Non-specific early-onset epileptic encephalopathy (ORPHA:442835, occasional)
- AHDC1 (AT-hook DNA binding motif containing 1): AHDC1-related intellectual disability-obstructive sleep apnea-mild dysmorphism syndrome (ORPHA:412069, frequent); AHDC1-related intellectual disability - obstructive sleep apnea - mild dysmorphism syndrome (OMIM:615829, 1/1)
- CYFIP2 (cytoplasmic FMR1 interacting protein 2): Non-specific early-onset epileptic encephalopathy (ORPHA:442835, occasional)
- ATP1A2 (ATPase Na+/K+ transporting subunit alpha 2): Non-specific early-onset epileptic encephalopathy (ORPHA:442835, occasional)
- GABRA2 (gamma-aminobutyric acid type A receptor subunit alpha2): Non-specific early-onset epileptic encephalopathy (ORPHA:442835, occasional)
- KMT2E (lysine methyltransferase 2E (inactive)): O'Donnell-Luria-Rodan syndrome (OMIM:618512)
- PPP3CA (protein phosphatase 3 catalytic subunit alpha): Non-specific early-onset epileptic encephalopathy (ORPHA:442835, occasional)
- ZEB2 (zinc finger E-box binding homeobox 2): Mowat-Wilson syndrome (OMIM:235730, 79.6%); Mowat-Wilson syndrome due to monosomy 2q22 (ORPHA:261537, frequent); Mowat-Wilson syndrome due to a ZEB2 point mutation (ORPHA:261552, frequent)
- KIAA0586 (KIAA0586): Joubert syndrome with Jeune asphyxiating thoracic dystrophy (ORPHA:397715, occasional)
- TMEM216 (transmembrane protein 216): Joubert syndrome 2 (OMIM:608091)
- GRIN2D (glutamate ionotropic receptor NMDA type subunit 2D): Non-specific early-onset epileptic encephalopathy (ORPHA:442835, occasional)
- SMARCB1 (SWI/SNF related BAF chromatin remodeling complex subunit B1): intellectual disability, autosomal dominant 15 (OMIM:614608, 2/2)
- FH (fumarate hydratase): Fumaric aciduria (ORPHA:24, occasional)
- CREBBP (CREB binding lysine acetyltransferase): Rubinstein-Taybi syndrome due to CREBBP mutations (ORPHA:353277, occasional)
- NTRK2 (neurotrophic receptor tyrosine kinase 2): Non-specific early-onset epileptic encephalopathy (ORPHA:442835, occasional)
- GABRA5 (gamma-aminobutyric acid type A receptor subunit alpha5): Non-specific early-onset epileptic encephalopathy (ORPHA:442835, occasional)
- DALRD3 (DALR anticodon binding domain containing 3): Non-specific early-onset epileptic encephalopathy (ORPHA:442835, occasional)
- ATP1A3 (ATPase Na+/K+ transporting subunit alpha 3): Non-specific early-onset epileptic encephalopathy (ORPHA:442835, occasional)
- GLI2 (GLI family zinc finger 2): Septopreoptic holoprosencephaly (ORPHA:280195, frequent)
- SHH (sonic hedgehog signaling molecule): Septopreoptic holoprosencephaly (ORPHA:280195, frequent)
- SCN1A (sodium voltage-gated channel alpha subunit 1): Epilepsy of infancy with migrating focal seizures (ORPHA:293181, occasional); Non-specific early-onset epileptic encephalopathy (ORPHA:442835, occasional)
- STIL (STIL centriolar assembly protein): Septopreoptic holoprosencephaly (ORPHA:280195, frequent)
- SLC12A5 (solute carrier family 12 member 5): Epilepsy of infancy with migrating focal seizures (ORPHA:293181, occasional)
- GLI3 (GLI family zinc finger 3): Pallister-Hall syndrome (ORPHA:672, occasional)
- KCNH5 (potassium voltage-gated channel subfamily H member 5): Non-specific early-onset epileptic encephalopathy (ORPHA:442835, occasional)
- PDHX (pyruvate dehydrogenase complex component X): Pyruvate dehydrogenase E3-binding protein deficiency (ORPHA:255182, frequent)
- GABRB2 (gamma-aminobutyric acid type A receptor subunit beta2): Non-specific early-onset epileptic encephalopathy (ORPHA:442835, occasional)
- UBA5 (ubiquitin like modifier activating enzyme 5): Non-specific early-onset epileptic encephalopathy (ORPHA:442835, occasional)
- PIGA (phosphatidylinositol glycan anchor biosynthesis class A): Epilepsy of infancy with migrating focal seizures (ORPHA:293181, occasional)
- CRIPTO (cripto, EGF-CFC family member): Septopreoptic holoprosencephaly (ORPHA:280195, frequent)
- CSPP1 (centrosome and spindle pole associated protein 1): Joubert syndrome with Jeune asphyxiating thoracic dystrophy (ORPHA:397715, occasional)
- CST3 (cystatin C): autosomal dominant adult-onset leukodystrophy without amyloid angiopathy (OMIM:621214, 12/12)
- SYNGAP1 (synaptic Ras GTPase activating protein 1): Non-specific early-onset epileptic encephalopathy (ORPHA:442835, occasional)
- ZIC2 (Zic family zinc finger 2): Septopreoptic holoprosencephaly (ORPHA:280195, frequent)
- HCN1 (hyperpolarization activated cyclic nucleotide gated potassium channel 1): Non-specific early-onset epileptic encephalopathy (ORPHA:442835, occasional)
- ACTL6B (actin like 6B): Non-specific early-onset epileptic encephalopathy (ORPHA:442835, occasional)
- SLC25A22 (solute carrier family 25 member 22): Epilepsy of infancy with migrating focal seizures (ORPHA:293181, occasional)
- FOXH1 (forkhead box H1): Septopreoptic holoprosencephaly (ORPHA:280195, frequent)
- GABRG2 (gamma-aminobutyric acid type A receptor subunit gamma2): Non-specific early-onset epileptic encephalopathy (ORPHA:442835, occasional)
- PNPT1 (polyribonucleotide nucleotidyltransferase 1): Combined oxidative phosphorylation defect type 13 (ORPHA:319514, occasional)
- PAFAH1B1 (platelet activating factor acetylhydrolase 1b regulatory subunit 1): Lissencephaly due to LIS1 mutation (ORPHA:95232, frequent)
- TBC1D24 (TBC1 domain family member 24): Epilepsy of infancy with migrating focal seizures (ORPHA:293181, occasional)
- CNKSR2 (connector enhancer of kinase suppressor of Ras 2): Non-specific early-onset epileptic encephalopathy (ORPHA:442835, occasional)
- RPGRIP1L (RPGRIP1 like): Joubert syndrome 7 (OMIM:611560)
- SLC38A3 (solute carrier family 38 member 3): Non-specific early-onset epileptic encephalopathy (ORPHA:442835, occasional)
- FOXG1 (forkhead box G1): Non-specific early-onset epileptic encephalopathy (ORPHA:442835, occasional)
- FDXR (ferredoxin reductase): Optic atrophy-ataxia-peripheral neuropathy-global developmental delay syndrome (ORPHA:543470, occasional); multiple mitochondrial dysfunctions syndrome 9B (OMIM:620887, 6/6)
- EEF1A2 (eukaryotic translation elongation factor 1 alpha 2): Non-specific early-onset epileptic encephalopathy (ORPHA:442835, occasional)
- YWHAG (tyrosine 3-monooxygenase/tryptophan 5-monooxygenase activation protein gamma): Non-specific early-onset epileptic encephalopathy (ORPHA:442835, occasional)
- CACNA1B (calcium voltage-gated channel subunit alpha1 B): Non-specific early-onset epileptic encephalopathy (ORPHA:442835, occasional)

Genes in whose patients this phenotype was looked for and not seen (2):
- OTX2 : syndromic microphthalmia type 5 (OMIM:610125, 0/1)
- SGSM3 : autosomal recessive intellectual developmental disorder 84 (OMIM:620401, 0/2)
